# PMC6335421-41467 2018 8263 MOESM1 ESM.docx-1-ABL1 ABL1

Organism: Homo sapiens
Source: Enrichr library Rummagene kinases
Set type: gene sets mined from supplementary tables of open-access papers
Resource: https://rummagene.com/

Genes (15):
- BRAF (B-Raf proto-oncogene, serine/threonine kinase)
- CRLF2 (cytokine receptor like factor 2)
- EP300 (EP300 lysine acetyltransferase)
- FOXP1 (forkhead box P1)
- H1-3 (H1.3 linker histone, cluster member)
- IKZF3 (IKAROS family zinc finger 3)
- KIT (KIT proto-oncogene, receptor tyrosine kinase)
- MALT1 (MALT1 paracaspase)
- NOTCH1 (notch receptor 1)
- PDSS2 (decaprenyl diphosphate synthase subunit 2)
- PTEN (phosphatase and tensin homolog)
- RPS15 (ribosomal protein S15)
- SOCS1 (suppressor of cytokine signaling 1)
- SWAP70 (switching B cell complex subunit SWAP70)
- TRAF3 (TNF receptor associated factor 3)

Study: PMC6335421
